# Clk (Clock)

Organism: Drosophila melanogaster
Source: TFLink, small- and large-scale evidence

Targets (158):
CG9760, Sh, CG9798, CG12963-RD, ninaB, Pex7, HmgZ, Pfrx-RA, Rtf1, CG1635, CG42337, Pdp1, fru, snu, CG3364, Pph13, CG17574, M7BP, CG32017, InR, E(spl)mbeta-HLH, salto, Obp99a, ab, CG6295,
Mitf, CG11269, CG12963-RB, CG17352-RD, Eaat2, Rh6, CG31999, per, CG5335, Moe, rdgA, Tsp42Ea, plexA-RB, Art3, rdgC, tei, ZnT63C, CG30089, Ca-alpha1T, Elp5, Ipk1, CG8160, Tim17a2, dy, Hmx,
Cipc, MED17, CG30334, NfI, BcDNA.GH02712, Ptth, ver, hwt, CAP, SRPK-RC, CG12963, eIF6, mRpS10, CG34417, Arr2, toy, naz, futsch, so, Srpk79D, CG13168-RB, dpr13-RB, Jhbp2, Strn-Mlck-RB, Rab32,
ninaE, Pi3K21B, f-cup, Trp1, Strn-Mlck, CG14968, CG30492, CG4168, fog, ninaC, CG13168, fas-RA, norpA, Culd, Lk6, dpr4, CG12910, Mad, tim, qtc, mGluR, CG12321, CG3927, Nadk1a, Taf12L,
CG30492-RE, CG2082, CG33960-RB, CG15545, CG12910-RA, GLS, CG1275, SRPK-RB, CG2681, RpS3A, Ncc69, SRPK, CG8360, trp, MFS14, w, ey, dpr13, RhoGAP18B-RD, Xport-B, lncRNA:CR32553, Pkn, Cpn, zfh2, Gcn5,
CG12977-RA, grh, MtnC, BcDNA.GH02439, rdgB, PlexA, fas, zyd, vri, moody, SmydA-8, Trp1-RB, Usp8, SRPK-RA, aralar1, CG32243, Nplp2, CG5758, Xport-A, CG14280, inaF-B, CG11357, RhoGAP18B, Kif3C, Sox102F,
Sema2b, Oatp58Da, Arr1, Pfrx, bic, CG8916, CG9806, CG8372
